# WP_NON_HOMOLOGOUS_END_JOINING

Organism: Homo sapiens
Source: MSigDB 2026.2.Hs, WikiPathways

Non homologous end joining

Members (10):
- POLL (DNA polymerase lambda)
- POLM (DNA polymerase mu)
- WRN (WRN RecQ like helicase)
- PRKDC (protein kinase, DNA-activated, catalytic subunit)
- XRCC5 (X-ray repair cross complementing 5)
- XRCC6 (X-ray repair cross complementing 6)
- NHEJ1 (non-homologous end joining factor 1)
- XRCC4 (X-ray repair cross complementing 4)
- LIG4 (DNA ligase 4)
- DCLRE1C (DNA cross-link repair 1C)

Exact source: WP438
